Organism: Homo sapiens
Source: Enrichr
Each entry lists genes read from a pathway figure of a published paper.

CD4, IRF3, IRF7, TLR7, TLR3 (PMC4403007 F3)
STAT1, STAT2, IRF9, TYK2, IFNAR1, JAK1, IFNAR2 (PMC6095977 F1)
NOTCH1, JAG1, JAG2, CD4, HES1 (PMC6096230 F1)
NOTCH1, JAG1, JAG2, CD4, HES1, FOXP3 (PMC6096230 F2)
HNRNPK, GSK3B, CDK6, MYC, AXIN2, TCF4 (PMC6096407 F2)
PHB2, HDAC1, DNMT3A, TCF7, DKK1, EZH2 (PMC6096407 F3)
ATF2, MPI, FAS, MAK, SOS2 (PMC6097464 SF8)
RET, CSF1, GDNF, GSC, GFRA1 (PMC4515436 F12)
INSR, ELF3, ELF5, F2, GRB2 (PMC5826526 F5)
SMAD4, SMURF1, NEDD4L, SMAD7, SMAD6 (PMC5378054 F1)
CD4, XIAP, FAS, BAX, FADD (PMC4777469 F1)
NRAS, CDK6, CDK4, CTLA4, BRAF (PMC6097550 F1)
ACE2, SKI, TRPC6, ACE, FGFR1, FGF23 (PMC6098163 F6)
SIAH1, SRC, GSK3B, APC, CDH1, MYC, LRP6, LRP5 (PMC6098952 F1)
CYP27A1, GCA, CYP7B1, CYP8B1, BAAT (PMC6099188 F1)
CPT1B, CPT1A, CD4, APC, AHR, CPT1C, IDO1 (PMC6099423 F1)
UNK, IL33, MYD88, IRAK1, IRAK4, SIGIRR, JAK2 (PMC6099536 F1)
GSK3B, SHH, SMO, MYC, SUFU, PTCH1, GLI1 (PMC6100584 F1)
EGF, SOX2, SMO, BCL2, NANOG, IGF2, HES1, MTOR (PMC6100584 F2)
EGF, SPHK1, MTOR, EGFR, ABCC1, ABCG2 (PMC5585627 F3)
NOTCH3, IL4, IL10, IL6, CD4, TH, IL6R (PMC6102368 F2)
NRP1, NOTCH3, NOTCH1, NOTCH2, FGFR1, VCAM1, FGF4 (PMC6102368 F5)
SRC, UBB, RAB25, TBC1D14, FN1, ULK1, PTK2 (PMC6103720 F4)
SMAD3, SMAD2, SMAD4, ITGAE, ILK, CDH1, TGFBR1, TGFBR2 (PMC6104123 F1)
CAT, ERBB2, ERBB3, MYC, TFAP2A (PMC6105527 F2)
ITGB1, MIP, CXCR2, CXCR4, JAM3, GLG1, ICAM2 (PMC6106831 F5)
KPNB1, PTEN, RPA1, EZH2, MTDH (PMC6106977 F2)
LEF1, EPCAM, APC, FHL2, LRP6, ERAS (PMC6108866 F4)
GSK3B, SOX2, MMP2, CDH1, DVL2, TIMP2, NANOG, MMP9 (PMC6109047 F7)
RASGRP1, LCK, APC, PTEN, MTOR, LAT (PMC6109480 F1)
AR, C4B, C5, TCN1, TNF, C4A, C2 (PMC6109707 F8)
MAF, KEAP1, CUL3, BACH1, SOD2 (PMC6109777 F4)
GSK3B, APC, PIK3CB, PTEN, PDK1, CCN2, MTOR, CD1A (PMC4865316 F8)
RHEB, SLC22A1, TSC2, TSC1, MTOR (PMC6110909 F1)
KLF11, PPARA, SIRT1, KLF5, MTOR, KLF4, KLF2 (PMC5807683 F5)
S1PR2, S1PR1, RAC1, S1PR4, S1PR3, S1PR5, ICAM1 (PMC6111853 F2)
VCAM1, SIRT1, ICAM1, SOD1, SOD2 (PMC6111868 F7)
TGFB1, SMAD3, SMAD2, SMAD4, GFAP, RGMA (PMC6113216 F7)
LIN9, ATM, E2F4, TNF, MMUT, RELB, ATR (PMC6113426 F3)
NTRK2, NTRK3, NTRK1, BDNF, NGF (PMC6329466 F1)

Collection: PFOCR Pathways 2023
